# Brooke-Spiegler syndrome

Organism: Xenopus tropicalis
Source: Alliance of Genome Resources disease annotations
Evidence codes: IEA electronic annotation

A skin disease that is characterized by the development of several types of tumors from the skin, has material basis in heterozygous mutation in the CYLD gene on chromosome 16q12.

Associated genes (1):
- cyld (CYLD lysine 63 deubiquitinase): implicated via orthology, IEA based on CYLD (Hsa)

Identifier: DOID:0050693
Synonyms: Ancell-Spiegler cylindromas; BRSS; BSS; CYLD cutaneous syndrome; dermal eccrine cylindroma; familial cylindromatosis
Parent terms: is a autosomal dominant disease; is a Skin Neoplasms; is a Hereditary Neoplastic Syndromes
